# positive regulation of keratinocyte differentiation (GO:0045618)

Organism: Homo sapiens
Source: miEAA, GO Annotations mature

microRNAs (1):
- hsa-miR-125b-5p
